Relations of Homo sapiens LRP2BP in curated interaction databases, through Pathway Commons

LRP2BP interacts with C1orf50 (IntAct/BioGRID) [PMID 32296183]; CCDC24 (IntAct/BioGRID) [PMID 32296183]; CDKL3 (IntAct/BioGRID) [PMID 32296183]; CDKN1A (IntAct/BioGRID) [PMID 32296183]; DTX2 (IntAct/BioGRID) [PMID 32296183]; FAAP20 (IntAct/BioGRID) [PMID 32296183]; FAM90A1 (IntAct/BioGRID) [PMID 32296183]; GAS2L2 (IntAct/BioGRID) [PMID 32296183]; GEM (IntAct/BioGRID) [PMID 32296183]; GPKOW (IntAct/BioGRID) [PMID 32296183]; GSTP1 (IntAct/BioGRID) [PMID 32296183]; GSTT1 (IntAct/BioGRID) [PMID 28514442, 33961781]; H2BC21 (IntAct/BioGRID) [PMID 30021884]; HOXC8 (IntAct/BioGRID) [PMID 32296183]; LENG1 (IntAct/BioGRID) [PMID 32296183]; LRP2 (BioGRID) [PMID 12508107]; NUDCD2 (BioGRID) [PMID 32665550]; P4HA3 (IntAct/BioGRID) [PMID 32296183]; RAB33A (IntAct/BioGRID) [PMID 32296183]; SCNM1 (IntAct/BioGRID) [PMID 32296183]; SMARCC1 (IntAct/BioGRID) [PMID 32296183]; ZNF587 (IntAct/BioGRID) [PMID 32296183].